diphosphoinositol polyphosphate catabolic process
Drosophila melanogaster, Gene Ontology annotations

The chemical reactions and pathways resulting in the breakdown of a diphosphoinositol polyphosphate, 1,2,3,4,5,6-cyclohexanehexol with one or more diphosphate groups and multiple monophosphate groups attached.

Identifier: GO:0071544
Synonyms: diphosphoinositol polyphosphate breakdown; diphosphoinositol polyphosphate catabolism; diphosphoinositol polyphosphate degradation
Parent terms: is a diphosphoinositol polyphosphate metabolic process; is a inositol phosphate catabolic process
Aspect: biological process
Evidence codes: IBA biological aspect of ancestor

Genes annotated directly (1):
- Aps (Aps pyrophosphatase): involved in, IBA
